Gene set: role of egf receptor transactivation by gpcrs in cardiac hypertrophy
Species: Homo sapiens
Database: Harmonizome dataset Biocarta Pathways
Link: http://cgap.nci.nih.gov/Pathways/BioCarta/h_cardiacegfPathway
Set type: pathway
Association: protein-pathway associations from curated pathways
Measurement: association by literature curation

Genes (33):
ADAM12, AGT, AGTR2, CHUK, EDN1, EDNRA, EDNRB, EGF, EGFR, FOS, GNA11, GNB1, GNGT1, GRB2, HRAS, IKBKB, IKBKG, JUN, MAP2K1, MAP2K2, MAPK1, MAPK3, MYC, NFKBIA, PLCG1,
PRKCA, PRKCB, RAF1, RELA, RHOA, RPS6KA1, SHC1, SOS1
